Organism: Homo sapiens
Source: DGIdb

Targets (4):
- KIT (KIT proto-oncogene, receptor tyrosine kinase): inhibitor; CIViC, ChEMBL, GuideToPharmacology, JAX-CKB, TTD
- PDGFRA (platelet derived growth factor receptor alpha): inhibitor; CIViC, ChEMBL, TTD
- PDGFRB (platelet derived growth factor receptor beta): TTD
- CYP3A4 (cytochrome P450 family 3 subfamily A member 4): PharmGKB

Compound: RIPRETINIB
